Organism: Homo sapiens
Source: Enrichr library lncHUB lncRNA Co-Expression
Set type: genes whose expression correlates most with the named gene across public RNA-seq samples
Resource: https://amp.pharm.mssm.edu/lnchub/

Genes (100):
- SPATA31G1 (SPATA31 subfamily G member 1)
- KCNRG (potassium channel regulator)
- SPDYE5 (speedy/RINGO cell cycle regulator family member E5)
- OR1L6 (olfactory receptor family 1 subfamily L member 6)
- DGKH (diacylglycerol kinase eta)
- PRSS48 (serine protease 48)
- TAS2R30 (taste 2 receptor member 30)
- OCLM
- RBM12B (RNA binding motif protein 12B)
- ZBTB20 (zinc finger and BTB domain containing 20)
- PLEKHA3 (pleckstrin homology domain containing A3)
- NEBL (nebulette)
- WDR74 (WD repeat domain 74)
- GPR18 (G protein-coupled receptor 18)
- NFAT5 (nuclear factor of activated T cells 5)
- GLIPR1L1 (GLIPR1 like 1)
- POU5F2 (POU domain class 5, transcription factor 2)
- USP45 (ubiquitin specific peptidase 45)
- BRWD3 (bromodomain and WD repeat domain containing 3)
- LPP (LIM domain containing preferred translocation partner in lipoma)
- ZNF891 (zinc finger protein 891)
- SPDYE1 (speedy/RINGO cell cycle regulator family member E1)
- C11orf65 (chromosome 11 open reading frame 65)
- ERCC6L2 (ERCC excision repair 6 like 2)
- GPR21 (G protein-coupled receptor 21)
- LCOR (ligand dependent nuclear receptor corepressor)
- VPS13C (vacuolar protein sorting 13 homolog C)
- C6orf163 (chromosome 6 open reading frame 163)
- LIN7C (lin-7 cell polarity scaffold C)
- MAK (male germ cell associated kinase)
- ELK4 (ETS transcription factor ELK4)
- PHACTR2 (phosphatase and actin regulator 2)
- ZNF283 (zinc finger protein 283)
- ADAM20 (ADAM metallopeptidase domain 20)
- PUS7L (pseudouridine synthase 7 like)
- HAPSTR1 (HUWE1 associated protein modifying stress responses)
- RC3H1 (ring finger and CCCH-type domains 1)
- ZNF782 (zinc finger protein 782)
- TAS2R31 (taste 2 receptor member 31)
- ZNF483 (zinc finger protein 483)
- TAS2R13 (taste 2 receptor member 13)
- ZNF451 (zinc finger protein 451)
- GCNT7 (glucosaminyl (N-acetyl) transferase family member 7)
- DIP2C-AS1 (DIP2C antisense RNA 1)
- ZNF587B (zinc finger protein 587B)
- SPMIP2 (sperm microtubule inner protein 2)
- ATXN1 (ataxin 1)
- BCLAF3 (BCLAF1 and THRAP3 family member 3)
- ANKRD61 (ankyrin repeat domain 61)
- KMT2C (lysine methyltransferase 2C)
- TRIM13 (tripartite motif containing 13)
- INO80D (INO80 complex subunit D)
- ZNF484 (zinc finger protein 484)
- ZNF852 (zinc finger protein 852)
- FSIP2 (fibrous sheath interacting protein 2)
- TAS2R46 (taste 2 receptor member 46)
- RALGAPA1 (Ral GTPase activating protein catalytic subunit alpha 1)
- VPS13A (vacuolar protein sorting 13 homolog A)
- MBD5 (methyl-CpG binding domain protein 5)
- TAS2R19 (taste 2 receptor member 19)
- GPR82 (G protein-coupled receptor 82)
- BLTP1 (bridge-like lipid transfer protein family member 1)
- ACTR3C (actin related protein 3C)
- ZNF460 (zinc finger protein 460)
- PBOV1 (prostate and breast cancer overexpressed 1)
- GPR52 (G protein-coupled receptor 52)
- MAP3K2 (mitogen-activated protein kinase kinase kinase 2)
- LNPEP (leucyl and cystinyl aminopeptidase)
- SHPRH (SNF2 histone linker PHD RING helicase)
- ZNF518A (zinc finger protein 518A)
- MKLN1 (muskelin 1)
- BIRC6 (baculoviral IAP repeat containing 6)
- EVI5 (ecotropic viral integration site 5)
- CCDC7 (coiled-coil domain containing 7)
- ARL13A (ARF like GTPase 13A)
- SKIL (SKI like proto-oncogene)
- SLC9C1 (solute carrier family 9 member C1)
- OR2D2 (olfactory receptor family 2 subfamily D member 2)
- NOTCH2NLA (notch 2 N-terminal like A)
- ANKAR (ankyrin and armadillo repeat containing)
- GDAP2 (ganglioside induced differentiation associated protein 2)
- OR5P3 (olfactory receptor family 5 subfamily P member 3)
- PHC3 (polyhomeotic homolog 3)
- CC2D2B (coiled-coil and C2 domain containing 2B)
- NHLRC2 (NHL repeat containing 2)
- N4BP2L2 (NEDD4 binding protein 2 like 2)
- TAS2R50 (taste 2 receptor member 50)
- BRWD1 (bromodomain and WD repeat domain containing 1)
- SLC30A7 (solute carrier family 30 member 7)
- LRP2BP (LRP2 binding protein)
- TAS2R4 (taste 2 receptor member 4)
- ZNF717 (zinc finger protein 717)
- TAS2R3 (taste 2 receptor member 3)
- ZDHHC21 (zDHHC palmitoyltransferase 21)
- RO60 (Ro60, Y RNA binding protein)
- TAS2R20 (taste 2 receptor member 20)
- TYW5 (tRNA-yW synthesizing protein 5)
- ZBTB37 (zinc finger and BTB domain containing 37)
- FRYL (FRY like transcription coactivator)
- UBN2 (ubinuclein 2)

Gene list: DMD-AS3
